PMC6974395 F3
Homo sapiens, Enrichr library PFOCR Pathways 2023

Study: PMC6974395
Set type: genes read from a pathway figure of a published paper
Resource: https://pfocr.wikipathways.org/

Genes (9):
FES, BOLA3, ACO2, BOLA1, NFU1, ISCU, KEAP1, FH, FLNB
